TRAMP complex (GO:0031499)
Mus musculus, miEAA, GO Annotations indirect mature

microRNAs (5):
mmu-miR-1949, mmu-miR-875-5p, mmu-miR-324-3p, mmu-miR-26a-5p, mmu-miR-297a-5p
